# AP3B1

Organism: Homo sapiens
Source: Harmonizome dataset Pathway Commons Protein-Protein Interactions
Set type: interacting protein
Association: protein-protein associations from low-throughput or high-throughput protein-protein interaction data
Measurement: association by data aggregation

adaptor-related protein complex 3, beta 1 subunit. This gene encodes a protein that may play a role in organelle biogenesis associated with melanosomes, platelet dense granules, and lysosomes. The encoded protein is part of the heterotetrameric AP-3 protein complex which interacts with the scaffolding protein clathrin. Mutations in this gene are associated with Hermansky-Pudlak syndrome type 2. Two transcript variants encoding different isoforms have been found for this gene. [provided by RefSeq, Nov 2012] (NCBI Entrez Gene Database, 8546)

Genes (1452):
NKIRAS2, SUPV3L1, WASF1, AP3M1, TERF2, OSBPL3, FIG4, ARL1, EIF3G, FYTTD1, ARF4, PLA2G4A, DPYSL2, PHLDA2, XPO1, HK1, HOOK2, OSBP, RPS14, GPATCH8, ATP6V1B2, SNX9, LAMP1, PABPN1, EXOSC10,
SHOC2, KARS1, UPF2, EXOC8, ATAD1, RAB10, EHD4, FLII, MCM2, IKBIP, DYNLRB1, TELO2, NEK9, SMAD2, STAT5A, ECSIT, ATP2A2, SMARCD1, KIF11, SYNCRIP, SMARCC1, MYO15B, PAK1, PHGDH, AURKB,
UNC45A, RPS2, STX4, SNX12, RANBP9, ATP2B2, IST1, CAT, HGS, CLASP2, SERPINH1, KIF5B, ALDH2, USE1, DDX39A, DCTN2, HSP90AB2P, PPP1CB, INTS13, FARSA, ABCE1, LMAN2, MARS1, SNRPE, LYAR,
TMED1, EPB41L1, BTAF1, ARHGEF10L, STK39, RAD50, FIP1L1, SNAPIN, XPO7, CSNK2A2, SEL1L, RBBP4, PLEKHA1, KHSRP, GOLPH3L, SMARCE1, GALK1, PFKM, PABPC1, ATR, DDX1, SUN2, TTI1, RPS6KA3, HOXC9,
USP9X, TAF2, VDAC2, NCAPH, PRPF19, OSBPL11, KHDRBS1, MSH5, ATP1A2, SRRM2, SEPTIN8, COPE, CCNT1, TRIP12, RFC5, RPL7A, USO1, OXSR1, CAMK2D, SEPTIN10, DNM3, DHCR24, CAB39, STAT6, ERGIC3,
COQ8A, MAPK1, GART, PARVA, UBA7, TUBB8, SUGT1, SEPTIN9, SNX17, RMND1, PFKP, RBM17, LARS1, AGPAT5, KIF27, DES, PTP4A1, PRR4, RUVBL1, CSNK2B, GBF1, YWHAQ, SFPQ, PPP2CB, HNRNPK,
HSP90AA2P, EHD1, RPS4Y1, SNRPA, GNA13, MYO1D, GBA1, SPC25, OLA1, ALAD, SEC24B, KMT2D, CDK5, IGKC, UBE2N, PABPC4, COPB2, GTF2I, AARS1, SLFN5, ATP2B4, ITPK1, TNRC6C, CPLX1, TNFAIP8,
LENG1, NOMO1, SNX7, MAP2K7, NRF1, RAB8A, EIF3B, NR2F6, PKN2, RBFA, RFC3, SRP68, RPL31, SNW1, KPNA1, CDC73, CNOT10, RPS19BP1, CLP1, C1orf35, PRPF31, ARRB2, CNOT3, IPO9, PTGS2,
CNOT12, THOC2, AGK, COPG2, CSK, BABAM1, KNTC1, XRCC4, DARS1, MLH1, SRSF6, GALC, ADRM1, EXOC6, TUBB1, ATP2B1, PPIL1, ATM, CWC22, TRIM33, CPT1A, RHOA, RAN, TF, RNF2,
CCT8, EFTUD2, PITPNM1, PIK3R1, GNA11, NUP155, CHEK1, GID8, TOR1AIP1, HTT, CADM1, GNL3L, CTPS2, GNAI3, MAZ, BCAS2, HIRA, RHOG, SETD1A, PSMD14, HNRNPH3, SLC30A3, APEH, DRG1, MORF4L1,
OGDH, ATP1A1, CAMK2G, UBE2Q1, WDR48, GNAO1, PRKAG1, HNRNPAB, KIF2C, SNRNP200, ATP1A4, BACH1, CHMP6, JAK1, U2SURP, AP2A1, XPO5, ARL6IP1, WASHC5, ETV6, NF1, ACTN2, CDC27, YBX3, KPNA2,
SLC7A5, MAPK14, TUBG1, EIF4G1, BLOC1S4, RB1, RIOK1, RPL22, SNRNP35, SMC3, PDS5B, SART3, DOCK1, PDZD8, GRK5, GOLPH3, RAB5B, ATRX, PSMD5, CDK12, SEC16A, FIS1, MSH2, GSK3B, RABL2A,
SRP19, CPSF1, ARCN1, FHOD1, ILF3, NDUFS1, SCAMP4, NIBAN1, GSTP1, RBM4, KTN1, AIMP1, SFXN3, RANGAP1, EIF4G2, ACOT8, LAMTOR3, WAPL, IQGAP1, CALM1, PRKACB, CAPG, CAPZA1, SMAD4, DOCK2,
RAB8B, RARS1, EIF2S3, MVB12A, PPM1B, RUFY1, HOXB9, GOSR2, MYO1C, ARR3, PCTP, ATG3, NBN, POLR1C, MAP2K2, SDHA, ARFRP1, BUB1B, URGCP, GTSE1, CORO7, HSPA9, PSMC3, RPS3, PDLIM7,
EIF4A2, EIF4A1, SSRP1, NEDD1, STX7, NUF2, MAGED2, SMARCC2, OTULINL, SART1, KCTD12, ACLY, SRI, PPP2R1B, ATP6V1H, RFC2, DNAJC9, ARHGAP4, NRDC, SKP1, HSPA12A, TSC1, THOC1, NCOR2, HIP1,
CHERP, TAP2, RNPS1, COPS5, PRKCD, ETF1, CALR, KLC2, DCAF1, GNAQ, PLEC, WIZ, HADHA, ATP6V1E1, ORC3, TBC1D1, CLTC, BRIX1, RPS23, ESYT2, SNX8, UBA5, TTK, RING1, EPB41L5,
VAPB, RPS6KA4, RAP2B, SRRM1, GPRC5A, VAMP3, SFXN1, RBX1, FDFT1, CHP1, TUBA1C, ARF5, ARHGEF2, ZNF768, SLC1A5, MVP, ARAF, FERMT1, TAF9, ARHGAP17, GMPS, NCLN, UCHL5, RABAC1, SEPTIN7,
AP1G2, LPCAT1, HSP90AA1, COPS3, PACSIN2, ERBB3, NCAPG, CELF2, SMARCA2, PSMD6, MAD1L1, SLC25A4, GSPT1, SCCPDH, ALDH1L2, STX5, TUBA3E, SRP54, SRSF5, ANAPC10, FASN, PSMD1, RPL19, DDX19A, STAT3,
COLGALT1, RRAS2, LDHA, CDKN2AIP, ABI1, IQGAP3, TPP1, LYN, BAZ1A, SPTAN1, BLOC1S2, CHAF1A, SLC25A6, CPSF3, PABPC3, HOXA9, TAF12, ABCF3, HTATSF1, TRIP13, WLS, MYO1B, ANLN, HIKESHI, ZMPSTE24,
GFPT2, XPOT, BLOC1S1, SNAP23, SLC25A12, MOSPD2, CLN5, XRCC6, BIN1, FLYWCH1, TM9SF1, TSG101, STAT5B, WASH2P, KLC4, HARS1, ARFGEF2, LCP1, PLS1, COPA, IMMT, RAB7A, PDCD6, TECR, TNPO2,
DHX15, CHI3L1, ARID1A, SNUPN, TRAP1, PUM2, NSUN5, AIFM1, SEC61G, ARL2, NONO, GRK2, DOCK5, RPS6KA1, PICALM, PIK3R4, SYMPK, LBR, TAF15, NDC80, PPP1CA, SMARCB1, PTPN9, PSMD3, NRAS,
SNX2, DHX8, EIF2B2, SCOC, ARF1, VPS28, PDCD7, IPO8, RAB1B, RPL8, DCTN1, IER3IP1, VRK1, EXOC3, GCN1, CSE1L, NUCLEOLIN, IPO5, RBM14, PNN, RPS18, HNRNPR, BABAM2, EIF2B4, ADK,
DDX19B, HSP90AB1, ARL8B, BUB3, RPL24, VPS33B, RAB23, SSR4, RBBP7, ZNF326, RTCB, VPS29, KIF3A, XPO4, CDC5L, RPS11, RINT1, ATAD3C, EEF1D, CDC16, RPS7, SRSF1, ATP2A3, RBMX, ABCD1,
SH3GLB2, CKAP4, RRM1, RHEB, RFC4, QARS, DPY30, LRRC47, EPS8L2, RHOT2, NUP133, TBC1D9B, GAPVD1, VPS16, TOPBP1, NSF, SNRNP70, ALYREF, LRBA, SNRPD3, TRUB1, AP2M1, MYL1, ADNP, NEU1,
ARHGEF26, APPL2, ABCF1, UBE2M, PSMC1, PDIA6, RPS25, CDC42SE2, MMS19, ATP2B3, PARP4, MTA2, CTNNA1, STK38, INTS1, CARD9, VCP, ATP2A1, XRCC5, CUL4B, SLC3A2, DYNC1LI2, CUL2, FANCI, AP1S1,
LRRK2, BUB1, PHB1, CTPS1, DNAJA1, LRRC40, NCAPD2, CHD8, CCNB1, PTPN6, CDC42, ELMO3, PRC1, LIN7C, GNAL, STXBP3, DPF2, PPP1CC, IGHA1, DDX5, HNF4A, UQCRC2, PPP2R2A, RPS16, CDK1,
SMC4, ZWILCH, PAK4, SMC1A, PSEN1, DAZAP1, PRMT5, PAICS, BNIP1, WDFY1, EXOC5, SF3B5, PSMD12, TRIM28, SGK3, SEC31B, PCYOX1, ABL1, CPNE3, PDCD4, ATP5PO, KIF2A, DMAP1, PGAM5, LUC7L2,
GRK3, SENP3, PLOD1, EIF3E, MAD2L1, LSG1, HSPB1, MAPKAPK2, RIN1, NCKAP1L, SQOR, RCBTB1, COPB1, FGD4, NAGLU, LSM2, EEF2, FAR1, CARS1, RPL23A, GTPBP4, KIFBP, MCM3, RAP1A, STOML2,
SERPINE1, U2AF2, SYNJ2BP, HNRNPF, SRPRA, PHLDA3, SRP72, CCT4, MAP2K3, VPS52, GOLIM4, RPL36, ACTA1, WASF2, PTBP3, TUBA1A, PTCD3, EIF2S1, SF3A1, YWHAE, SCYL2, ROCK1, WDR77, CLNS1A, ERLIN1,
GATAD2A, AP3S2, PTK2, CAND1, BCAP31, SCARB2, ILF2, EBNA1BP2, YWHAB, IRF9, STAG1, SMARCAD1, BAIAP2, PURA, ERBIN, ERGIC2, AFG3L2, HOXC8, MZT2B, EEF1A1, PFKL, NIPBL, TTC19, CSNK1A1, FUBP1,
ARL15, DNAJC13, SQSTM1, MYL12A, H2BC3, SEC61B, IMPDH2, VARS1, MYO1F, CNOT11, RPL11, SSBP1, RIC8A, POLR2A, SNAP29, REPS1, DIAPH3, SMN2, TUBAL3, NELFB, LRRC8C, EEFSEC, COX5B, EIF4A3, GOLGA7,
SCFD2, LANCL1, NEFM, PARVB, DDX17, RAB1A, TGFBRAP1, HLA-B, YTHDC2, M6PR, RAB9A, EGFR, EXOC1, KIF5A, SCAMP2, POLR2E, RANBP1, SELENBP1, SH3GL2, PLAA, SCAMP3, IK, CCT6A, SFT2D2, STARD7,
TBC1D17, PWP1, CAMSAP3, SIGMAR1, HSPA5, RBM45, RACGAP1, CCT3, NEK6, PUF60, MYO6, COG5, COL1A1, TAP1, RPL23, RNPEP, PRKDC, SACM1L, YWHAH, DDX46, VAC14, STX17, RAB13, GIPC1, SMAP1,
BAG6, HBS1L, CLGN, VPS36, GTF3C3, SMCHD1, CYRIA, GATAD2B, TRAPPC4, HNRNPA2B1, RSU1, NELFCD, GRTP1, DOCK8, ATXN10, DDX42, RAB18, ARHGEF7, RAB21, KIF21A, LDHAL6A, ARHGAP8, DIS3, IPO7, HNRNPD,
RPS8, ANXA7, CDIPT, CHD4, CDK9, ARAP1, DGKQ, ATP6V1C2, EIF3I, PSMD2, MSX1, AP2B1, RPS15, STX12, DDX39B, AURKA, PIP4K2B, YY1, ZW10, ENY2, MLKL, VANGL1, HSP90AB4P, PSMC5, SLC25A5,
YIPF1, CALML5, RPS19, MAP7D2, EIF5B, COPG1, THRAP3, ALDH18A1, MYH9, RPS20, DNM1L, VPS45, TUFM, INTS3, DUSP3, ENAH, MSH6, SHD, PYGB, RBM10, ARL5A, RAB43, ATG7, MORF4L2, U2AF1,
PRPF8, TIAL1, ANAPC1, PSAP, SEC31A, DDX21, RCOR1, USP48, COG3, RHOT1, STX3, PRKAB1, TRIP11, SCML1, RPRD1A, SNX4, SNX3, OSBPL8, MYO1E, PLEK2, ATL3, RPS6KA2, EXOC7, PIP4K2A, ATP5F1B,
PRPF6, VPS11, MDN1, CEP55, PCF11, FGD3, ARRB1, SACK1D, RPL38, SEH1L, SNF8, LIMS1, BLM, RNPC3, RACK1, RO60, AFG2A, GADD45GIP1, EPB41L2, ACTR1A, RPS27, UBL4A, GFAP, PCNA, RBBP5,
G3BP2, CAP1, CDC23, DHX9, RHOF, CISD2, CLCN7, GTF3C1, PSMD7, ACTN1, CWC27, FUS, PSMC4, HEY1, CKAP5, TMED10, HDLBP, KLC1, NAAA, ABR, KIF5C, RNH1, RPS6KA5, TIMM44, CDK3,
SRSF2, DLST, CTSA, VAPA, MATR3, TWF1, RIF1, ZFPL1, PICK1, SEC61A1, STEAP3, GNAI2, ORC2, DDX41, SCAMP1, DPM3, DNAJA2, MLLT3, RALB, SNX27, GOPC, ACTB, ITGB2, TBC1D15, COA5,
BRD8, COX6C, MON2, RPS5, ZMAT5, MCM6, PLS3, SNX5, VASP, DYNC1H1, WDR5, PRKAR2A, PRKACA, SAMHD1, DYNC1I2, PIP4K2C, RAD18, NUP160, GFPT1, CYRIB, FNBP1L, ACTR1B, TUBB4A, ZNF638, SNX6,
HAUS3, EIF3H, MCM4, ACSF2, PKM, RAB2A, SRSF7, ESYT1, VPS25, NUMA1, LSM14A, TBC1D10B, NUP153, IARS1, NOMO2, CLPB, MAPK3, SF3B2, CHD1L, SHROOM3, ATP4A, PKP3, PDHB, VPS39, SNX13,
HLTF, RALY, ZC3H18, CHD7, NDUFB4, KLF16, GEMIN4, TXLNA, PCBP2, RAD21, HIP1R, CDC42BPG, DOP1B, HELLS, TUBA4A, GTF3C2, ACTN4, NACC1, HSP90B1, RBM39, ACTL6A, ARAP3, CANX, LAS1L, UPF1,
SETX, PSMC6, RPL10A, COPS6, MOGS, EXOC2, PLA2G12A, CFL1, ARF6, CCT2, SYK, SERPINB8, SF3A3, PSMD11, RAC1, SND1, HSPD1, RPS3A, TBC1D4, ILK, CYFIP1, PDCD6IP, PLEKHF2, ANK3, AHNAK,
PTPN1, VPS35, MED30, PAXIP1, PSMD13, GM2A, NR2C2, GULP1, SNTB2, SEC63, CSTF3, PRMT1, TARS1, LDHB, WDFY3, STAT1, SEPTIN11, SF3B4, NFIC, TMPO, SNRNP40, ACTG2, MBD3, RAB25, RAE1,
LRPPRC, ANXA2, NR2F2, COPZ1, VPS33A, SH3GLB1, DYNC1LI1, TBL1XR1, MAP2K4, FEN1, ACTR2, H1-3, TUBB4B, KTI12, GARS1, KANK1, SRSF11, STXBP2, NCSTN, DHX16, ACIN1, LRWD1, RANBP2, VTA1, EXPH5,
ANAPC7, DEPDC7, EXOC4, MYOF, DDOST, KPNB1, SLC25A22, CPSF4, GNAT3, BZW2, DIDO1, CNP, NUP50, POLD1, CIB1, SNX15, TUBB, CDK11A, GNAS, ATP6V1A, IKBKG, WDR26, EIF4G3, DNAJC6, AP3S1,
POLE, NF2, CUL4A, TRAPPC3, RALA, XPO6, TAGLN2, ALDH8A1, ERGIC1, SF3B3, EPPK1, PPT1, AP2A2, TP53, EIF3F, ACTG1, CCT7, BCL7C, LAMP2, INTS12, PRKAA1, BCLAF1, VPS26A, SNX1, CUL1,
NUP37, ACAP2, DYNLL2, DKC1, ATP5F1A, DYNLL1, TNK1, CNOT1, UBA1, HAUS1, SH2D3A, HADHB, WDR41, YME1L1, EIF3L, DDB1, H2AC19, WASHC4, RPS6KB2, LPCAT2, TRAPPC5, RAB20, PDHA1, VPS51, VPS18,
AHCY, CDC37, ATP6V0C, SLC25A1, ASF1A, GNA12, PITPNA, YIF1A, FKBP8, GOLT1B, UBC, ELMO2, TOX4, LEMD3, GOSR1, SURF4, PBRM1, ANXA6, HACD3, TUBB3, RAP1GDS1, VPS4A, NACA, HNRNPM, PRPF40A,
MAP1S, TUBGCP2, CPSF2, MARCKS, CAD, DIAPH1, MOB1B, NCOR1, VPS37B, ARFGEF1, LDLRAP1, CCT5, SDF4, MED8, ANXA9, IKBKB, RPLP0, ATP1A3, TCP1, SF3B1, POGZ, ARHGAP1, MTOR, TFCP2, PGM3,
SLC25A11, ROCK2, PMF1, PTBP1, HSPA8, CHD3, SMC2, CDC42BPB, SMARCA5, SLC25A24, SRSF3, HNRNPA0, CLTA, CSDE1, TUBGCP3, HMMR, RER1, ESS2, TLN1, ILKAP, DDX3X, SH3BP1, ATP6V1D, CPSF6, RPL13,
COG4, CSNK2A1, CSNK1D, EIF3D, ANKFY1, DSP, RAB3GAP2, SNRPB2, RPL30, HAX1, APBB1IP, SCYL1, TIA1, PYCR1, MAPK13, HNRNPU, CLASP1, MYH10, STAM, DNM2, SNX14, RPL4, SNRPB, SLC30A9, SEC23B,
BET1, IDH2, WDR18, AP1B1, HNRNPA1, EPB41L3, AQR, HDAC1, MTHFD2, ASH2L, KDM1A, YWHAG, PPA2, DNM1, RPS28, SAP18, ACTN3, NUDC, MSANTD4, CAPN2, MYL6, GTF3C4, SLC25A13, AFG2B, OGDHL,
PDS5A, MRE11, RPL12, GTPBP1, TNPO1, UBE3C, HNRNPC, CDK2, YKT6, VAT1, PTK2B, EEF1G, TAOK3, RBM15, SEC22B, MKI67, USP15, RPS4X, PLRG1, TJP2, HSP90AA4P, USP39, TXN, HNRNPH1, AP3D1,
HMGB1, STX18, SKA3, TARDBP, NIBAN2, RUVBL2, DTNBP1, PSMC2, ZRANB2, MAPK8, OPLAH, NAPA, GNA14, LMNA, CCDC59, PPP2R1A, NAPG, DDX23, CYFIP2, RPS15A, ARHGEF1, SEPTIN2, WDR33, EPHB2, SPTBN1,
NUP107, BZW1, RAB5A, NAF1, UNC93B1, RPL14, TAOK1, API5, TIMM50, PLK1, PLIN3, HEATR3, GDI2, RBFOX2, MARK2, CTTN, ERLIN2, RRAS, EIF2S2, HOOK1, ARHGAP18, RPL35A, RPS10, RPL3, SPTLC1,
CUX1, HAT1, PCBP1, IDH1, PELP1, GSDME, VIM, KIF4A, NTPCR, PRP4K, CASK, ACSL5, METTL13, EXOSC6, RAB35, ELAVL1, FAF2, CPSF7, NAT1, RAC3, ATAD3A, DHCR7, HNRNPA3, XRN2, MED4,
HDAC2, NOLC1

Link: http://www.ncbi.nlm.nih.gov/gene/8546
